Relations of Homo sapiens GC in MSigDB transcription factor motif sets, through Pathway Commons

GC has its expression controlled by CUX1; HNF1A; LEF1; PDX1.